Organism: Homo sapiens
Source: Harmonizome dataset CCLE Cell Line Proteomics
Set type: cell line
Association: gene-cell line associations by differential expression of genes across cell lines
Measurement: protein expression by mass spectrometry

Genes (319):
MINDY2 BICRAL MYH3 RASSF7 HAUS4 SNAP47 TICRR HIVEP2 PNP FYB1 MRPS2 MED29 ATP23 SLC15A4 LCLAT1 TULP3 MTX1 KDELR3 KIAA1671 ZNF414 LACTB2 TBC1D22B SCNM1 COX7A2L HMGCS2
NEFM FKBPL SCD5 SH2D2A COL6A3 COMMD2 RP2 DIABLO RANBP17 CYLD HACD2 GALNT3 C3 MRPL57 MRPL58 USE1 FAM162A ZNF407 ESYT2 NEDD4 ABCB8 REXO2 PARS2 PHF5A FDPS
NDUFS7 PLCB1 TMED5 COMTD1 ISG20L2 PTPN11 GAK LIN28B CYBA CISD2 PTPRM NDUFAF7 SHKBP1 SURF4 RDH11 MAGI1 YAE1 FOXK1 SENP1 LRRFIP1 PHIP TWSG1 WDR1 ZER1 POLM
PDIA5 KDM5D MCU PKP4 NUP214 MINPP1 ELOVL1 ZNF219 UBQLN2 FAM89B GBF1 STARD3 MTA2 CASP1 PLSCR3 MMP1 PHF10 HEMK2 HEXA DYNC2H1 MRPL37 CARD19 UCHL5 DGLUCY BSDC1
ME3 PIK3C2A ATP5IF1 MOCOS SYNE1 COBLL1 PCIF1 HTATIP2 RPRD2 MX1 BCL7B IRF4 IFT25 PM20D2 DHRS4L1 PPP4R3A KHDRBS1 COX4I1 SOD2 CD58 KRT6B MYL9 CHTF18 ATP5MC2 COA1
SESN2 DGKE ELMO3 PCMT1 FBXO5 ATXN2L EPM2AIP1 TMEM126A AKR1B1 RASA1 DCDC1 MCRIP2 NAXD RPAIN EEPD1 PPP6R2 KDM1A CLIP1 CHTOP ABHD11 SYNGR2 MEA1 HGF GNAI1 BSPRY
HMGB1 TNRC6B DNAJC25 RTN4R NR3C2 RNF121 EML5 ALDH2 LARP6 ATP5PF SMARCC1 ABHD17A APEH QPCTL HSCB ABLIM1 TGIF1 PUSL1 UQCRQ ATAD2 ARID5B TMEM161A MRPL47 LTAP1 CCDC126
ABLIM3 TRAF7 COPE FASTKD4 SMNDC1 SIRT2 MRPS12 RBBP7 MAGOHB IARS2 S100A9 NSUN5 GCHFR LRIG1 PTCD2 SUZ12 DDAH1 CCDC86 ARL8A ZNF114 NAT14 FIGNL1 HDGF KIAA1549 PAXX
AP3B1 PRKCE TBC1D4 SACK1B GOLGA2 LRRC8B RPP14 PPFIBP1 PHLDA3 PPP3CB IFI30 TMEM33 NOL10 RILP TCIRG1 YDJC CDCP1 CPAP DYNC2I2 SREBF2 RANGAP1 UBE3A PPP1R15B U2AF2 RUFY3
PHYKPL DHRS7 NOVA1 STRIP1 RHOT1 SCEL ALPL SIDT2 CAPZB PTPN1 ANKRD49 XPO5 ADGRL2 RBM3 NIPAL1 WASHC5 HNRNPC SAMHD1 MRPS31 NELFA PTPMT1 RBBP5 PTER TBC1D12 NHEJ1
GOSR1 ME2 EIF4A2 SLC39A6 NEURL4 ZNF646 UQCC2 SPINT1 LAMA5 DNM2 APOO SLC30A1 FGD4 NCBP1 CDK11A H1-5 LRP4 PMF1-BGLAP SCAI RNF5 LIAT1 NOTCH2 DNASE1L1 PATL1 LCORL
SHARPIN ITIH4 RBM7 RUSF1 RMC1 GLUL RAP1GAP2 NHLRC3 DGCR6L B3GNT2 PAAF1 AK4 AATF PALM2AKAP2 DNM1L S100A4 EML2 KPTN FERRY3 MARK2 HERC4 NELFE BCL9L ATG14 C19orf53
ZNF48 TNFAIP3 UBR7 ETF1 IGF2BP3 MYL3 SELENBP1 NDFIP1 ITSN1 TPM1 SIKE1 BCR PHLPP1 ZNF593 SMS SREK1 CTSH ALDH5A1 COLEC12

Gene set: LN229_CENTRAL_NERVOUS_SYSTEM
Glioblastoma cell line (Cancer Cell Line Encyclopedia)
Link: https://depmap.org/portal/cell_line/LN229_CENTRAL_NERVOUS_SYSTEM
